GO term: microtubule organizing center organization
Species: Drosophila melanogaster
Database: Gene Ontology annotations
Description: A process that is carried out at the cellular level which results in the assembly, arrangement of constituent parts, or disassembly of a microtubule organizing center, a structure from which microtubules grow.
Identifier: GO:0031023
Synonyms: microtubule organising center organisation
Parent terms: is a microtubule-based process; is a cellular component organization; part of microtubule cytoskeleton organization
Child terms with annotated genes: centrosome cycle (82); interphase microtubule organizing center assembly (1); ciliary basal body organization (9); centriole assembly (28)
Aspect: biological process
Evidence codes: IBA biological aspect of ancestor; IMP mutant phenotype

Genes annotated directly (4):
- spn-D (spindle D): involved in, IMP PMID:17199040
- armi (armitage): involved in, IMP PMID:17199040
- mael (maelstrom): involved in, IMP PMID:11277405
- CG45105 (uncharacterized protein): involved in, IBA

Further genes annotated to more specific terms (84):
- ana1 (anastral spindle 1)
- ana2 (anastral spindle 2)
- ana3 (anastral spindle 3)
- asl (asterless)
- asp (abnormal spindle)
- aurA (aurora A)
- BBS4 (Bardet-Biedl syndrome 4)
- Cam (Calmodulin)
- Cby (Chibby)
- CCT6 (Chaperonin containing TCP1 subunit 6)
- Cep135 (Centrosomal protein 135kDa)
- Cep97 (Centrosomal protein 97kDa)
- CG10137 (uncharacterized protein)
- CG13526 (uncharacterized protein)
- CG17493 (uncharacterized protein)
- CG31802 (uncharacterized protein)
- CG3437 (uncharacterized protein)
- Cnb (Centrobin)
- cnn (centrosomin)
- Cp110 (Centriolar coiled coil protein 110kDa)
- DCTN1-p150 (Dynactin 1, p150 subunit)
- dgt2 (dim gamma-tubulin 2)
- dgt3 (dim gamma-tubulin 3)
- dgt4 (dim gamma-tubulin 4)
- dgt5 (dim gamma-tubulin 5)
- dgt6 (dim gamma-tubulin 6)
- Dhc64C (Dynein heavy chain 64C)
- emb (embargoed)
- ens (ensconsin)
- gammaTub23C (gamma-Tubulin at 23C)
- Golgin97 (Golgin 97)
- Grip71 (Grip71)
- Grip84 (Gamma-tubulin ring protein 84)
- grp (grapes)
- Hsp83 (Heat shock protein 83)
- hts (hu li tai shao)
- Invadolysin (invadolysin)
- Khc (Kinesin heavy chain)
- Klp10A (Kinesin-like protein at 10A)
- Klp61F (Kinesin-like protein at 61F)
- Klp67A (Kinesin-like protein at 67A)
- Lis-1 (Lissencephaly-1)
- Map205 (Microtubule-associated protein 205)
- mgr (merry-go-round)
- mip130 (Myb-interacting protein 130)
- mora (morgana)
- msd1 (mitotic spindle density 1)
- msd5 (mitotic spindle density 5)
- msps (mini spindles)
- mts (microtubule star)
- Myb (Myb oncogene-like)
- ncd (non-claret disjunctional)
- Nek2 (Nek2)
- nudE (nudE)
- par-6 (par-6)
- Patronin (patronin)
- Plp (Pericentrin-like protein)
- Poc1 (Proteome of centrioles 1)
- polo (polo)
- Pp2A-29B (Protein phosphatase 2A at 29B)
- Prosbeta5 (Proteasome beta5 subunit)
- Prosbeta7 (Proteasome beta7 subunit)
- Rcd1 (Reduction in Cnn dots 1)
- Rcd2 (Reduction in Cnn dots 2)
- Rcd4 (Reduction in Cnn dots 4)
- Rcd5 (Reduction in Cnn dots 5)
- Rcd6 (Reduction in Cnn dots 6)
- Rcd7 (Reduction in Cnn dots 7)
- Root (Rootletin)
- SAK (Sak kinase)
- Sas-4 (Spindle assembly abnormal 4)
- Sas-6 (Spindle assembly abnormal 6)
- Sgt1 (suppressor-of-G2-allele-of-skp1)
- SkpA (SKP1-related A)
- spd-2 (spindle defective 2)
- stg (string)
- Topors (Topoisomerase I-interacting protein)
- tsr (twinstar)
- tws (twins)
- Ubc6 (Ubiquitin conjugating enzyme 6)
- Vhl (von Hippel-Lindau)
- wac (wee Augmin)
- Wee1 (Wee1 kinase)
- yuri (yuri gagarin)
